Relations of Homo sapiens PSMC3IP in curated interaction databases, through Pathway Commons

PSMC3IP interacts with AR (HPRD) [PMID 11739747, 19325002]; ASXL1 (BioGRID) [PMID 36180891]; ASXL2 (BioGRID) [PMID 36180891]; ASXL3 (BioGRID) [PMID 36180891]; AURKA (IntAct/BioGRID) [PMID 25640309]; BCAR3 (IntAct/BioGRID) [PMID 25640309]; BRMS1 (IntAct/BioGRID) [PMID 25640309]; CASP8 (IntAct/BioGRID) [PMID 25640309]; CCNB1 (BioGRID) [PMID 35271311]; CDH1 (IntAct) [PMID 25640309]; CHEK2 (IntAct/BioGRID) [PMID 25640309]; E2F1 (BIND) [PMID 12808131]; EIF1AD (BioGRID) [PMID 33961781]; ERBB2 (IntAct/BioGRID) [PMID 25640309]; ESR1 (IntAct/BioGRID) [PMID 25640309]; ESR2 (HPRD) [PMID 11739747]; FGFR4 (IntAct/BioGRID) [PMID 25640309]; FZR1 (BioGRID) [PMID 25640309]; KAT6A (BioGRID) [PMID 36180891]; KRT37 (BioGRID) [PMID 33961781]; KXD1 (BioGRID) [PMID 33961781]; MAGT1 (IntAct/BioGRID) [PMID 30021884]; MBD6 (BioGRID) [PMID 36180891]; MED23 (BioGRID) [PMID 35271311]; MED25 (BioGRID) [PMID 35271311].
PSMC3IP interacts with MND1 (IntAct/BioGRID) [PMID 16407260, 17639080, 26344197, 26496610, 28514442, 33961781 and 1 more]; MYC (BioGRID) [PMID 30415952]; NOTCH2 (IntAct/BioGRID) [PMID 25640309]; NR3C1 (BioGRID/HPRD) [PMID 11739747]; PIK3CA (IntAct/BioGRID) [PMID 25640309]; PSMC3 (BioGRID/HPRD) [PMID 9345291, 19325002]; PSME1 (BioGRID) [PMID 35271311]; PTPN2 (BioGRID) [PMID 27432908]; RAD51 (BioGRID) [PMID 17639080]; RB1CC1 (IntAct/BioGRID) [PMID 25640309]; RXRA (HPRD) [PMID 11739747]; S100A2 (BioGRID) [PMID 33961781]; TGFB1 (IntAct/BioGRID) [PMID 25640309]; THRB (HPRD) [PMID 11739747]; TRIM25 (BioGRID) [PMID 29117863]; XRCC3 (IntAct/BioGRID) [PMID 25640309].
PSMC3IP is in a complex with MND1 (IntAct/CORUM) [PMID 14681455, 16407260, 24943459].